GO term: methylammonium transmembrane transporter activity
Species: Rattus norvegicus
Database: Gene Ontology annotations
Description: Enables directed movement of methylammonium, CH3NH2, from one side of a membrane to the other.
Identifier: GO:0015200
Parent terms: is a amine transmembrane transporter activity
Child terms with annotated genes: methylammonium channel activity (1)
Aspect: molecular function
Evidence codes: ISO sequence orthology; ISS sequence or structural similarity

Genes annotated directly (1):
- Rhag (Rh-associated glycoprotein): enables, ISS; ISO

Further genes annotated to more specific terms (1):
- Aqp8 (aquaporin 8)
